Organism: Xenopus laevis
Source: Xenbase phenotype annotations

Genes whose perturbation gives this phenotype (6):
- evi5.S (ecotropic viral integration site 5 S homeolog): morpholino injection PMID:36605717
- serpine2.S (serpin peptidase inhibitor, clade E (nexin, plasminogen activator inhibitor type 1), member 2 S homeolog): morpholino injection PMID:38634469
- evi5.L (ecotropic viral integration site 5 L homeolog): morpholino injection PMID:36605717
- zc4h2.S (zinc finger, C4H2 domain containing S homeolog): morpholino injection PMID:28814648
- zc4h2.L (zinc finger, C4H2 domain containing L homeolog): morpholino injection PMID:28814648
- serpine2.L (serpin peptidase inhibitor, clade E (nexin, plasminogen activator inhibitor type 1), member 2 L homeolog): morpholino injection PMID:38634469

Phenotype: abnormally decreased number of pigment cell
The presence of a reduced number of pigment cell.
Identifier: XPO:0131199
Synonyms: Reduced number of pigment cell
